Set: CEREBRAL AMYLOID ANGIOPATHY X APOEE4 STATUS INTERACTION IN ALZHEIMERS DISEASE
Species: Homo sapiens
Database: Enrichr library GWAS Catalog 2025
Set type: genes mapped to variants associated with a trait
Resource: https://www.ebi.ac.uk/gwas

Genes (16):
- YTHDC2 (YTH N6-methyladenosine RNA binding protein C2)
- DNER (delta/notch like EGF repeat containing)
- DOCK10 (dedicator of cytokinesis 10)
- CDH1 (cadherin 1)
- RNF144A (ring finger protein 144A)
- SLC6A3 (solute carrier family 6 member 3)
- CDH5 (cadherin 5)
- FSTL5 (follistatin like 5)
- NUP35 (nucleoporin 35)
- ULBP3 (UL16 binding protein 3)
- EFR3A (EFR3 homolog A)
- ARHGAP20 (Rho GTPase activating protein 20)
- GRIK2 (glutamate ionotropic receptor kainate type subunit 2)
- SETBP1 (SET binding protein 1)
- EVA1C (eva-1 homolog C)
- CYP26B1 (cytochrome P450 family 26 subfamily B member 1)
